# podocyte differentiation

Organism: Canis lupus familiaris
Source: Gene Ontology annotations
Aspect: biological process
Evidence codes: IBA biological aspect of ancestor; IEA electronic annotation

The process in which a relatively unspecialized cell acquires specialized features of a glomerular visceral epithelial cell. A glomerular visceral epithelial cell is a specialized epithelial cell that contains 'feet' that interdigitate with the 'feet' of other glomerular epithelial cells.

Genes annotated directly (1):
- PTPRO (protein tyrosine phosphatase receptor type O): involved in, IBA; IEA

Genes annotated directly: involved in, IEA (4):
- BASP1 (brain abundant membrane attached signal protein 1)
- EDN1 (endothelin 1)
- EDNRA (endothelin receptor type A)
- KLF15 (KLF transcription factor 15)

Further genes annotated to more specific terms (5):
- JAG1 (jagged canonical Notch ligand 1)
- MYO1E (myosin IE)
- NOTCH2 (notch receptor 2)
- NPHS1 (NPHS1 adhesion molecule, nephrin)
- PODXL (podocalyxin like)

Identifier: GO:0072112
Synonyms: glomerular visceral epithelial cell differentiation
Parent terms: is a renal filtration cell differentiation; is a glomerular epithelial cell differentiation
Child terms with annotated genes: podocyte development (5)
